# congenital disorder of glycosylation Ix

Organism: Mus musculus
Source: Alliance of Genome Resources disease annotations
Evidence codes: IEA electronic annotation

A congenital disorder of glycosylation I that is characterized by intrauterine growth retardation, microcephaly, failure to thrive, developmental delay, intellectual disability, hypotonia, seizures, optic nerve atrophy and respiratory difficulties and has material basis in homozygous mutation in the STT3B gene on chromosome 3p23.

Associated genes (1):
- Stt3b (STT3, subunit of the oligosaccharyltransferase complex, homolog B (S. cerevisiae)): implicated via orthology, IEA based on STT3B (Hsa)

Identifier: DOID:0080573
Synonyms: CDG1X; CDG Ix; CDGIx; congenital disorder of glycosylation 1x; congenital disorder of glycosylation type 1X; congenital disorder of glycosylation, type Ix
Parent terms: is a congenital disorder of glycosylation type I; is a autosomal recessive disease; is a thrombocytopenia
